Gene set: Primitive_endoderm
Species: Homo sapiens
Database: Enrichr library Jensen TISSUES
Set type: genes or proteins expressed in a tissue or cell type
Resource: http://tissues.jensenlab.org/

Genes (10):
CPNE8, DCAF12L1, MAP3K4, NDST2, PRR15, PRXL2C, RNPC3, SLC7A6OS, UBXN2A, WNT6
